Organism: Homo sapiens
Source: Harmonizome dataset GeneRIF Biological Term Annotations
Set type: biological term
Association: gene-biological term associations from literature-supported statements describing functions of genes
Measurement: association by literature curation

Genes (45):
- ATF4 (activating transcription factor 4)
- ATF5 (activating transcription factor 5)
- BAG1 (BAG cochaperone 1)
- BAK1 (BCL2 antagonist/killer 1)
- BAX (BCL2 associated X, apoptosis regulator)
- BCL10 (BCL10 immune signaling adaptor)
- BCL2 (BCL2 apoptosis regulator)
- BCL2L12 (BCL2 like 12)
- BCL3 (BCL3 transcription coactivator)
- CASP3 (caspase 3)
- CASP8 (caspase 8)
- CASP9 (caspase 9)
- CCND1 (cyclin D1)
- CCNL2 (cyclin L2)
- CFLAR (CASP8 and FADD like apoptosis regulator)
- CUL4A (cullin 4A)
- EPO (erythropoietin)
- FAS (Fas cell surface death receptor)
- FASLG (Fas ligand)
- GSTO1 (glutathione S-transferase omega 1)
- HGF (hepatocyte growth factor)
- IL6 (interleukin 6)
- KAT2A (lysine acetyltransferase 2A)
- LGALS3 (galectin 3)
- MAPK14 (mitogen-activated protein kinase 14)
- MCL1 (MCL1 apoptosis regulator, BCL2 family member)
- MED19 (mediator complex subunit 19)
- MYC (MYC proto-oncogene, bHLH transcription factor)
- NFE2L2 (NFE2 like bZIP transcription factor 2)
- NFKB1 (nuclear factor kappa B subunit 1)
- NFKB2 (nuclear factor kappa B subunit 2)
- NR3C1 (nuclear receptor subfamily 3 group C member 1)
- PCNA (proliferating cell nuclear antigen)
- PDCD10 (programmed cell death 10)
- PDCD5 (programmed cell death 5)
- PREP (prolyl endopeptidase)
- RB1 (RB transcriptional corepressor 1)
- RBBP4 (RB binding protein 4, chromatin remodeling factor)
- SERPINB9 (serpin family B member 9)
- TNFRSF10B (TNF receptor superfamily member 10b)
- TNFRSF8 (TNF receptor superfamily member 8)
- TP53 (tumor protein p53)
- TP63 (tumor protein p63)
- VEGFA (vascular endothelial growth factor A)
- WT1 (WT1 transcription factor)

Gene list: apoptosisrelated
